Relations of Homo sapiens PAX4 in MSigDB transcription factor motif sets, through Pathway Commons

PAX4 controls expression of A1CF; A2M; AAK1; AAMP; AASDHPPT; ABCB8; ABCD1; ABCG4; ABHD1; ABHD2; ABI1; ABI2; ABI3; ABI3BP; ABLIM1; ABR; ACAN; ACBD5; ACIN1; ACKR1; ACMSD; ACOT8; ACOX2; ACR; ACSL3.
PAX4 controls expression of ACTC1; ACTR1A; ACVR1; ACVR2B; ADA; ADAM11; ADAMTS12; ADAMTS5; ADAMTS9; ADAMTSL1; ADAMTSL5; ADCYAP1; ADD1; ADD3; ADGRB2; ADGRD1; ADGRE5; ADIPOR2; ADNP; ADNP2; ADORA2A; AFF4; AFP; AGAP3; AGAP4.
PAX4 controls expression of AGBL5; AGER; AGO1; AGO2; AGPAT4; AGR2; AGT; AHNAK; AHR; AIMP1; AJUBA; AKAP12; AKIRIN2; AKT1; AKTIP; ALX4; AMER1; AMFR; AMMECR1L; AMOT; ANGPT1; ANGPT2; ANGPTL7; ANK2; ANKMY2.
PAX4 controls expression of ANKRD13B; ANKS1A; ANKS1B; ANXA4; ANXA7; AP1B1; AP1G1; AP1M1; AP1S2; AP3S1; AP4S1; APBA1; APOA5; APOBR; AQP3; AQP4; AQP4-AS1; ARF3; ARF5; ARF6; ARFIP1; ARFIP2; ARHGAP15; ARHGAP24; ARHGAP26.
PAX4 controls expression of ARHGAP32; ARHGAP36; ARHGAP44; ARHGAP45; ARHGAP5; ARHGAP6; ARHGAP8; ARHGDIB; ARHGEF1; ARHGEF12; ARHGEF15; ARHGEF2; ARID4A; ARL4C; ARL5B; ARL6IP6; ARMC8; ARMCX4; ARPC2; ARRB1; ARRDC3; ASB11; ASB7; ASCL4; ASIC1.
PAX4 controls expression of ASIC2; ASXL1; ASXL2; ATF2; ATF7; ATG12; ATG13; ATG16L1; ATM; ATN1; ATOH1; ATOH8; ATOSB; ATP1A3; ATP1B2; ATP2A2; ATP5F1B; ATP6V0A1; ATP6V0C; ATP6V1A; ATP8B1; ATP8B2; ATXN1; AUTS2; AXL.
PAX4 controls expression of AZIN1; B2M; B4GALT2; BACE2; BACH2; BAD; BAG1; BAG6; BAHD1; BAIAP2L2; BARHL1; BAZ2A; BBX; BCAP31; BCAR3; BCL11A; BCL2L2; BCL6; BCL6B; BDNF; BEGAIN; BEND4; BEND6; BLMH; BLVRB.
PAX4 controls expression of BMF; BMP4; BMP7; BMPR2; BPIFB4; BRD2; BRD4; BRINP3; BRME1; BTBD3; BTK; BZW2; C11orf87; C12orf50; C14orf119; C1QL1; C1QL2; C1QTNF7; C1orf21; C1orf43; C2CD2L; C5; C6orf136; C8orf82; CA10.
PAX4 controls expression of CA11; CA4; CACNA1A; CACNA1D; CACNA1E; CACNA1G; CACNA2D3; CACNB1; CACNG2; CACNG8; CADM1; CADM2; CALCOCO1; CALD1; CALHM2; CALHM5; CALML5; CAMK2D; CAMK2G; CAP1; CAPN5; CAST; CAV3; CAVIN1; CAVIN2.
PAX4 controls expression of CBFA2T2; CBFA2T3; CBFB; CBLL1; CBLN4; CBX3; CBX6; CBX8; CCDC177; CCDC71; CCDC81; CCDC93; CCIN; CCL25; CCN3; CCNA2; CCND2; CCNG1; CCNI; CCNO; CCNYL1; CCR9; CD109; CD27; CD2BP2.
PAX4 controls expression of CD37; CD38; CD55; CD63; CD79B; CDAN1; CDC42EP3; CDC42EP5; CDC42SE1; CDC73; CDCA2; CDH10; CDH16; CDK12; CDK16; CDK17; CDK2AP1; CDK4; CDK5R2; CDK6; CDK9; CDKN1A; CDKN1B; CDKN1C; CDR2L.
PAX4 controls expression of CDX1; CDX4; CELF4; CELF6; CEPT1; CERCAM; CFAP161; CFAP69; CFL1; CFTR; CGB5; CGN; CHCHD7; CHD2; CHD4; CHKB; CHMP5; CHP1; CHRD; CHRDL1; CHRM1; CHST11; CIAO1; CIC; CIP2A.
PAX4 controls expression of CITED1; CIZ1; CKMT1A; CKMT1B; CKS1B; CLASP1; CLC; CLCA1; CLCN6; CLIP3; CLMP; CLSTN3; CLUH; CLVS1; CNOT2; CNOT4; CNTF; CNTFR; CNTN2; CNTN6; COL11A2; COL13A1; COL17A1; COL1A1; COL25A1.
PAX4 controls expression of COL27A1; COL5A3; COL6A3; COL9A1; COPS7B; CORO1A; CORO6; CPEB4; CPLX2; CPNE1; CPNE5; CPNE6; CPNE8; CPT1A; CPT1B; CREB3; CREBBP; CREBZF; CRIM1; CRK; CRLF1; CRTAC1; CRYBA2; CRYZL1; CS.
PAX4 controls expression of CSK; CSNK1E; CSNK2A1; CSRP3; CTAGE1; CTBP2; CTCF; CTDSP1; CTF1; CTNND1; CTNND2; CXCR1; CXXC5; CYBC1; CYFIP2; CYLD; CYP26B1; CYSTM1; DAAM1; DAAM2; DAB2IP; DBNDD2; DCAKD; DCHS1; DCHS2.
PAX4 controls expression of DCLRE1A; DCN; DCTN1; DCTN4; DCUN1D3; DCX; DDA1; DDAH2; DDIT3; DDIT4; DDX17; DDX31; DEDD; DENND5A; DEPDC4; DGKZ; DHCR24; DHRS11; DHX15; DICER1; DIXDC1; DLG2; DLG3; DLL4; DLX1.
PAX4 controls expression of DMD; DMKN; DMPK; DMRTB1; DMTN; DNAJB2; DNAJB3; DNAJB5; DNAJC11; DNAJC14; DNAJC7; DNM1; DNMT3B; DOCK11; DPF1; DPYSL2; DPYSL5; DSCAM; DSG1; DSG3; DSG4; DTNA; DTX1; DUSP4; DUSP5.
PAX4 controls expression of DUSP8; DYNC1H1; DYRK1A; DZIP3; E2F1; EBF1; EBF2; EBP; EDA; EED; EEF1A1; EEF1A2; EEF1G; EFHD1; EFNA5; EFNB1; EFNB2; EFNB3; EGLN2; EGR3; EHF; EHMT2; EIF1; EIF1AX; EIF1AY.
PAX4 controls expression of EIF4A1; EIF4E; EIF4EBP1; EIF4ENIF1; EIF4G1; EIF4G2; EIF5A; ELAVL1; ELAVL2; ELAVL3; ELAVL4; ELK1; ELK3; ELMO1; ELMO3; ELN; ELOC; ELOVL6; ELP2; EMC6; EMID1; EMILIN1; EML2; EMP1; EMSY.
PAX4 controls expression of EMX2; EN1; EN2; ENO2; ENTPD1; EOMES; EP300; EPC1; EPHA1; EPHB1; EPHB6; EPO; ERF; ERG; ERLIN1; ESAM; ESRRA; ESYT3; ETV1; ETV5; ETV6; EVPL; EVX1; EXD1; EYA1.
PAX4 controls expression of FAM110A; FAM110D; FAM117B; FAM120A; FAM120AOS; FAM131C; FAM13B; FAM162A; FAM222B; FAM53C; FAM76A; FAM78A; FAM89B; FAP; FARP1; FBRS; FBXL16; FBXL19; FBXO11; FBXO24; FBXO3; FBXO36; FBXO5; FBXW4; FCGBP.
PAX4 controls expression of FCHSD1; FCHSD2; FERMT2; FES; FEZF2; FGD1; FGF11; FGF14; FGF17; FGF6; FGF8; FGFR1; FGFR1OP2; FGFR4; FGGY; FHL1; FHL3; FHOD1; FILIP1; FLI1; FLNC; FLT1; FLVCR2; FMNL1; FMNL3.
PAX4 controls expression of FNDC5; FOLR1; FOLR2; FOXA2; FOXI1; FOXJ2; FOXN3; FOXO4; FOXP1; FOXP2; FOXP3; FRMD4A; FUT8; FXYD7; FYN; FZD4; FZD7; GABARAP; GABBR2; GABRA1; GADD45B; GADD45G; GAL3ST4; GALNT10; GAP43.
PAX4 controls expression of GARIN4; GARS1; GATA1; GATA6; GCH1; GDPD2; GDPD3; GEMIN7; GET4; GGCX; GGN; GIGYF1; GIGYF2; GJB4; GJB6; GK; GLA; GLRA1; GMIP; GMPPB; GNAI2; GNAO1; GNB2; GNB4; GNGT2.
PAX4 controls expression of GOLGA8IP; GOLT1A; GPC2; GPC4; GPM6B; GPR119; GPR135; GPR137; GPR162; GPR17; GPR173; GPR20; GPR37L1; GPR52; GPR85; GPRASP1; GPX1; GPX2; GRB7; GRHL3; GRIA1; GRIA3; GRID2; GRIK1; GRIK3.
PAX4 controls expression of GRIN2B; GRIN2D; GRK6; GRM3; GRM7; GSDMA; GSE1; GSK3A; GSK3B; GSPT1; GSX1; GTF2IRD1; GTF3C2; GTF3C4; GTPBP1; GUCA2B; H1-10; H2AC20; H2AC21; H2AX; H2BC21; HABP2; HAND2; HAPLN1; HARBI1.
PAX4 controls expression of HAS1; HAS2; HAUS2; HAUS3; HAUS4; HBEGF; HBP1; HCFC1R1; HCN4; HDAC1; HDAC6; HDAC8; HDGF; HEBP2; HERPUD2; HES1; HES7; HEXIM2; HEY1; HHATL; HHEX; HHIP; HIC1; HIF1A; HIF3A.
PAX4 controls expression of HK2; HLX; HMBOX1; HMGA1; HMGN2; HNF1A; HNF1B; HNF4A; HNRNPA0; HNRNPA2B1; HNRNPC; HNRNPF; HNRNPH2; HNRNPK; HNRNPL; HNRNPR; HOMER1; HOXA1; HOXA10; HOXA11; HOXA4; HOXA5; HOXA7; HOXA9; HOXB1.
PAX4 controls expression of HOXB13; HOXB2; HOXB4; HOXB6; HOXB7; HOXB8; HOXB9; HOXC11; HOXC13; HOXC4; HOXC5; HOXC6; HOXC8; HOXD10; HOXD9; HPCAL1; HPCAL4; HPN; HPSE2; HR; HS3ST2; HS3ST4; HS6ST3; HSCB; HSD11B1.
PAX4 controls expression of HSD17B1; HSD3B7; HSP90B1; HSPA12B; HSPG2; HTR1D; HTR2C; HYAL1; HYAL2; ID3; IGDCC4; IGF1; IGF1R; IGF2; IGF2BP1; IGFBP5; IGFBP6; IGFLR1; IGSF1; IGSF3; IKZF1; IKZF2; IKZF3; IL17B; IL1RAPL1.
PAX4 controls expression of IL2; IL20; IL2RG; IL6; IMPDH2; INCA1; ING3; INHBE; INO80D; INPP4A; INTS13; INTS3; INTS9; IQGAP1; IQGAP2; IRF1; IRF2BPL; IRF9; IRS1; IRX2; IRX2-DT; IRX4; IRX6; ISCU; ISL1.
PAX4 controls expression of ITFG1; ITGA10; ITGA11; ITGA2; ITGA3; ITGA5; ITGA7; ITGB7; ITGB8; ITIH3; ITIH6; ITPKB; ITPR3; ITSN1; IWS1; JADE1; JADE2; JADE3; JAKMIP2; JARID2; JDP2; JMJD1C; JOSD2; JPH4; JUN.
PAX4 controls expression of JUND; JUP; KALRN; KANSL1L; KAT5; KATNB1; KBTBD3; KCNA1; KCND3; KCNH2; KCNH7; KCNJ14; KCNK10; KCNK12; KCNK13; KCNMB1; KCNN2; KCNN3; KCNQ5; KCTD12; KCTD9; KDM3A; KDM3B; KDM4A; KDM6A.
PAX4 controls expression of KEL; KIAA0586; KIAA0825; KIF1C; KIF3C; KIF5B; KLC2; KLC4; KLF10; KLF12; KLF13; KLF14; KLF3; KLF3-AS1; KLF5; KLF7; KLF8; KLF9; KLHDC3; KLHL28; KLHL40; KLK12; KLK13; KLK7; KMT2A.
PAX4 controls expression of KMT2E; KNTC1; KPNB1; KRIT1; KRT12; KRT13; KRT14; KRT17; KRT25; KRT26; KRT31; KRT34; KRTAP17-1; KRTAP6-1; KRTCAP2; KTN1; KYAT1; KYNU; LAG3; LAMB1; LAMB2; LASP1; LBX1; LCK; LCOR.
PAX4 controls expression of LDB1; LDB2; LDHD; LEMD2; LENEP; LGI2; LGI4; LHFPL1; LIF; LIG3; LIME1; LIMK2; LIMS1; LIN28A; LINC00303; LINC00472; LINC00652; LINC02873; LINC03040; LINS1; LIX1L; LMO3; LMO4; LMX1A; LMX1B.
PAX4 controls expression of LNPEP; LNPK; LRATD2; LRCH4; LRFN4; LRFN5; LRP1; LRP2; LRP5; LRRC57; LRRN2; LRRTM4; LUC7L; LUC7L2; LUC7L3; LY6G6C; LYPD1; LYST; LZTS2; MAB21L1; MAB21L2; MAB21L3; MACROH2A1; MAF; MAFF.
PAX4 controls expression of MAG; MAGED1; MAGED2; MAGI1; MAML1; MAN1C1; MAN2B1; MAP1A; MAP1B; MAP1LC3A; MAP2K7; MAP3K11; MAP3K6; MAP4; MAP4K3; MAPK10; MAPK3; MAPRE1; MAPRE3; MAPT; MARCKS; MARCKSL1; MARK2; MAST2; MATN1.
PAX4 controls expression of MAX; MBD3; MBNL1; MBNL2; MBNL3; MCMBP; MCTS1; MEA1; MED12; MEF2C; MEF2D; MEGF8; MEIS1; MEIS2; MEOX2; MEPCE; MEX3B; MEX3D; MFSD2A; MFSD5; MGAT3; MGAT4C; MIA2; MID2; MIER3.
PAX4 controls expression of MINDY1; MIR17HG; MIR22HG; MIR503HG; MIR9-1HG; MIS12; MITF; MIXL1; MKNK2; MLLT10; MLLT6; MMP11; MMP14; MMP28; MN1; MNAT1; MNT; MORF4L1; MORF4L2; MOV10; MPL; MPP2; MPPED2; MPRIP; MRM1.
PAX4 controls expression of MRPL2; MRPL48; MRPL49; MRPS18B; MRTFA; MS4A1; MSC; MSI1; MSLN; MSN; MSX1; MSX2; MTF1; MTF2; MTHFR; MTIF2; MTMR12; MTMR6; MTNAP1; MTSS1; MTUS1; MTX1; MXD4; MXI1; MYBPC1.
PAX4 controls expression of MYBPH; MYF5; MYL2; MYL3; MYLK; MYO18A; MYO1C; MYT1; NAA15; NAA30; NAA50; NAALADL2; NAB2; NAE1; NAT8L; NBL1; NCALD; NCAM2; NCDN; NCOA3; NDN; NDRG2; NECAB3; NECTIN1; NECTIN4.
PAX4 controls expression of NEDD4; NEDD4L; NEGR1; NEUROD2; NEUROG1; NF2; NFATC4; NFE2L1; NFE2L3; NFIA; NFIB; NFIX; NFKBIA; NHLH1; NHLH2; NHLRC2; NID2; NIN; NIPBL; NKAPP1; NKIRAS2; NKX2-1; NKX2-2; NLGN2; NLGN3.
PAX4 controls expression of NLK; NLN; NMT1; NNAT; NOB1; NOL4; NOS3; NOTCH2; NOTCH2NLA; NPAT; NR0B2; NR1D1; NR2F1; NR3C1; NR4A1; NR5A1; NRAS; NRDC; NREP; NRG1; NRG2; NRGN; NRIP3; NRK; NRXN1.
PAX4 controls expression of NSMCE2; NTF4; NTN1; NTN3; NTN4; NTNG2; NTRK2; NTRK3; NUFIP2; NUMBL; NXPH1; NYAP1; OAZ2; ODF2; ODR4; OGA; OGDH; OGG1; OPRL1; ORAI3; OSR1; OTUB2; OTUD5; OTUD7B; OTULINL.
PAX4 controls expression of OTX2; OVOL2; P2RX3; PA2G4; PABPC1; PABPC4; PACS1; PAFAH1B1; PAK1; PALS2; PAPPA; PAQR4; PAX2; PAX6; PBX1; PBXIP1; PCBP4; PCDH18; PCED1A; PCF11; PCGF5; PCSK1N; PCSK2; PDCD10; PDE4D.
PAX4 controls expression of PDE7A; PDGFB; PDIA2; PDIA5; PDK3; PDZD2; PDZRN4; PECR; PER2; PFDN1; PFKFB1; PGF; PHACTR3; PHF1; PHF12; PHF20L1; PHF21A; PHF23; PHKB; PHKG2; PHLDA3; PHOSPHO1; PHOX2B; PHYHIP; PIAS1.
PAX4 controls expression of PICALM; PIGV; PIK3C2A; PIK3CD; PIM1; PIM2; PIP4K2B; PIP5K1B; PITPNC1; PITPNM1; PITPNM2; PITX2; PJA1; PKIA; PKP3; PLAG1; PLAGL1; PLAGL2; PLAT; PLCB1; PLCB3; PLCD4; PLEC; PLEKHA1; PLEKHA4.
PAX4 controls expression of PLEKHA6; PLEKHH3; PLP2; PLPP3; PLS3; PLXNA2; PLXNB3; PMM1; PMP22; PNKD; PNKP; PNPLA6; PODN; POFUT1; POGZ; POLD4; POLG2; POLR2L; POU2F1; POU3F2; POU3F3; POU3F4; POU4F2; POU4F3; POU5F1.
PAX4 controls expression of PPARGC1B; PPFIA2; PPL; PPM1B; PPM1D; PPOX; PPP1R10; PPP1R14C; PPP1R16A; PPP1R9B; PPP2R2B; PPP2R3C; PPP2R5A; PPP2R5B; PRDM1; PRDM10; PRDM12; PRDM13; PRDM14; PRDM8; PRDX2; PRELP; PRKAG1; PRKAR2B; PRKCE.
PAX4 controls expression of PRKCG; PRKD2; PRM2; PRMT1; PRMT3; PRMT5; PRMT8; PROCR; PRPH; PRR34; PRR7; PRRX1; PRRX2; PRSS36; PRUNE1; PSD; PSIP1; PSME1; PSME3; PTCH1; PTCHD1; PTGDS; PTGES; PTGES3; PTGFR.
PAX4 controls expression of PTGR3; PTK2B; PTK7; PTMS; PTPN21; PTPN23; PTPN6; PTPRC; PTPRF; PTPRG; PTPRN; PURA; PURG; PXN; PYGM; PYY; PYY2; QPCT; QRICH1; R3HDM1; RAB10; RAB11A; RAB11B; RAB1A; RAB25.
PAX4 controls expression of RAB30; RAB33A; RAB3D; RAB43; RAB5C; RAB6A; RAB6B; RABEPK; RAC1; RAD23A; RAD23B; RAD51B; RADIL; RALB; RALBP1; RALGPS2; RANBP1; RAP2C; RAPGEF3; RAPGEFL1; RAPH1; RARG; RARRES2; RASA1; RASAL2.
PAX4 controls expression of RASGRP2; RASIP1; RASL11B; RASSF2; RBBP6; RBFOX1; RBL1; RBM3; RBMS2; RBMS3; RBP4; RBP5; RCOR2; REEP4; RELCH; RFX1; RFX3; RGMA; RGS14; RGS19; RGS3; RGS8; RHBDL3; RHEBL1; RHOA.
PAX4 controls expression of RHOBTB2; RHOQ; RING1; RIPK4; RIPOR1; RLIM; RLN1; RLN2; RMI1; RNF10; RNF11; RNF121; RNF125; RNF128; RNF19B; RNF38; ROBO3; ROCK1; ROGDI; RORA; RP1L1; RPL10A; RPRD1A; RPRD2; RPS6KA3.
PAX4 controls expression of RPS6KA4; RPS6KB2; RRAD; RRAGD; RRAS; RSRC2; RTKN; RTL9; RTN3; RTN4; RTN4RL2; RUNDC3A; RUNX3; S100A1; S100A10; S100A14; S100A16; S1PR4; SALL1; SALL3; SAP130; SART3; SAT1; SBF2; SBSN.
PAX4 controls expression of SCAMP5; SCARF1; SCML4; SCN3B; SCN8A; SCRT2; SCUBE3; SEMA3A; SEMA3B; SEMA3C; SEMA4C; SEMA5B; SEMA6A; SEMA6C; SEMA7A; SENP1; SEPTIN3; SEPTIN7; SERPINB5; SERPINB7; SERPINE1; SERPINI1; SERPINI2; SERTAD4; SESN1.
PAX4 controls expression of SEZ6; SEZ6L; SEZ6L2; SF3B5; SFN; SFRP1; SFSWAP; SGCD; SGTB; SH2D3C; SH3BGRL; SH3BGRL2; SH3BP1; SH3GLB2; SHC1; SHH; SHROOM1; SIAE; SIK2; SIKE1; SIM1; SIX2; SIX3; SIX4; SIX5.
PAX4 controls expression of SKIDA1; SKIL; SLC12A4; SLC12A5; SLC12A6; SLC16A10; SLC16A2; SLC20A2; SLC25A24; SLC25A28; SLC25A37; SLC25A4; SLC26A7; SLC2A4; SLC30A5; SLC35B1; SLC37A4; SLC38A1; SLC38A3; SLC38A5; SLC39A14; SLC39A4; SLC39A6; SLC41A1; SLC43A2.
PAX4 controls expression of SLC4A1; SLC4A10; SLC4A4; SLC5A12; SLC5A3; SLC6A11; SLC6A20; SLC6A5; SLC7A9; SLC9A1; SLC9A5; SLC9A6; SLCO2B1; SLITRK1; SLITRK2; SLITRK3; SMAD1; SMAD2; SMAD6; SMARCA1; SMARCA2; SMARCB1; SMG1; SMOC1; SMTNL2.
PAX4 controls expression of SND1; SND1-IT1; SNX12; SOBP; SOHLH2; SORCS3; SOSTDC1; SOX10; SOX14; SOX15; SOX4; SOX5; SP2; SP4; SP7; SPA17; SPAG9; SPARC; SPEG; SPEN; SPHK1; SPOP; SPRR1A; SPRY2; SPRY4.
PAX4 controls expression of SPTAN1; SPTB; SPTBN4; SPTY2D1; SQSTM1; SRCIN1; SREBF2; SREK1; SRF; SRPK3; SRSF1; SRSF2; SRSF6; SSBP3; SSBP4; SSH2; ST3GAL2; ST8SIA1; STAG1; STAG2; STAG3; STARD13; STARD6; STAT3; STAT6.
PAX4 controls expression of STC1; STEAP4; STK10; STMN1; STMN2; STMN4; STOML2; STRA6; STRN3; STX12; STX1B; SUOX; SUPT16H; SYNCRIP; SYNPO2L; SYT6; SYTL2; SYVN1; TAB2; TACSTD2; TAF11; TAF5; TAFA1; TAFAZZIN; TAL1.
PAX4 controls expression of TAOK1; TAX1BP3; TBC1D22A; TBC1D8B; TBCB; TBCC; TBCK; TBX3; TBX5; TCEA2; TCEAL9; TCF12; TCF4; TCTA; TDRD5; TEAD2; TEAD3; TECTA; TFAP2B; TFAP4; TFEC; TFR2; TGFB1; TGFB3; TGFBR1.
PAX4 controls expression of THBS3; THOC6; THPO; THRA; THRAP3; TIE1; TIGD4; TIGD6; TIMELESS; TIMM10B; TIMM9; TLK1; TLN1; TLNRD1; TLX2; TMED2; TMEM127; TMEM139; TMEM151A; TMEM154; TMEM187; TMEM256; TMEM270; TMEM35A; TMEM8B.
PAX4 controls expression of TMPRSS3; TMSB4XP1; TMSB4XP8; TNFRSF13C; TNIP1; TNKS1BP1; TNNC1; TNNI1; TNNI2; TNPO2; TNPO3; TNRC6A; TNS1; TNXB; TOB1; TOB2; TOGARAM1; TOM1L1; TOMM40L; TOP6BL; TP53; TP53BP1; TPM1; TPM3; TPPP3.
PAX4 controls expression of TPR; TRAF4; TRAPPC3; TREML2; TRERF1; TREX2; TRHDE; TRIB2; TRIM27; TRIM3; TRIM39; TRIM41; TRIM46; TRIM55; TRIM8; TRIR; TRMT112; TRMT2A; TRPC5; TRPC7; TRPM3; TRPM6; TRPS1; TRPV2; TSC22D3.
PAX4 controls expression of TSPAN1; TSPAN13; TSPAN17; TSPOAP1; TSSK4; TTN; TUB; TUBA4A; TUBA4B; TUBB4A; TUBGCP6; TUFT1; TXLNG; TYRO3; UBA1; UBE2A; UBE2B; UBE2D3; UBE2F; UBE2W; UBE2Z; UBE3A; UBE4B; UBQLNL; UBTF.
PAX4 controls expression of UNC45B; UNG; USF2; USP12; USP2; USP31; USP32; USP39; USP50; USP9X; UTP18; UTS2; VANGL1; VCAN; VCF1; VCL; VGF; VIM; VIP; VIT; VOPP1; VPS13B; VPS16; VSIG2; VWA1.
PAX4 controls expression of WAC; WAPL; WASF2; WASL; WBP1; WBP1L; WDR13; WDR47; WDR81; WFDC5; WNK4; WNT10A; WNT2; WNT3; WNT3A; WNT5A; WNT6; WNT8B; WNT9A; WRAP53; WRN; WWP1; WWP2; XPO1; XPO7.
PAX4 controls expression of YBX2; YBX3; YPEL4; YTHDF2; YTHDF3; YWHAE; YWHAG; YWHAQ; YWHAZ; ZBTB11; ZBTB18; ZBTB20; ZBTB32; ZBTB37; ZBTB5; ZBTB7A; ZBTB9; ZCCHC9; ZCWPW1; ZDHHC12; ZDHHC14; ZDHHC5; ZDHHC8; ZEB1; ZEB2.
PAX4 controls expression of ZFAND5; ZFHX3; ZFHX4; ZFP36L2; ZFP91; ZFPM1; ZFPM2; ZFYVE1; ZFYVE27; ZHX2; ZIC1; ZIC2; ZIC4; ZIC5; ZMAT4; ZMIZ1; ZMYM2; ZMYND8; ZNF143; ZNF287; ZNF296; ZNF385A; ZNF436; ZNF462; ZNF503.
PAX4 controls expression of ZNF512; ZNF513; ZNF521; ZNF532; ZNF579; ZNF593; ZNF654; ZNF710; ZNF777; ZSWIM3.
PAX4 has its expression controlled by ETS2.